Organism: Homo sapiens
Source: miEAA, NPInter precursor

microRNAs (1):
hsa-mir-194-2

microRNA set: VN1R82P
